GO term: chromatin looping
Species: Candida parapsilosis CDC317
Database: Gene Ontology annotations
Description: A chromatin organization process that starts with the loading of an extrusion motor (by an SMC family complex) onto the chromatin, followed by chromatin extrusion that stops at loop anchoring sites on the chromosome.
Identifier: GO:0140588
Synonyms: chromatin loop assembly; DNA loop extrusion
Parent terms: is a chromatin organization
Aspect: biological process
Evidence codes: IEA electronic annotation

Genes annotated directly (3):
- MCD1 (kleisin alpha): acts upstream of or within, IEA
- SMC1 (cohesin subunit): acts upstream of or within, IEA
- SMC3 (cohesin subunit): acts upstream of or within, IEA
